muscle cell apoptotic process
Mus musculus, Gene Ontology annotations

A form of programmed cell death induced by external or internal signals that trigger the activity of proteolytic caspases, whose actions dismantle a muscle cell and result in its death. A muscle cell is a mature contractile cell, commonly known as a myocyte, that forms one of three kinds of muscle.

Identifier: GO:0010657
Parent terms: is a apoptotic process
Child terms with annotated genes: striated muscle cell apoptotic process (10); smooth muscle cell apoptotic process (2)
Aspect: biological process
Evidence codes: IMP mutant phenotype; ISO sequence orthology; ISS sequence or structural similarity

Genes annotated directly (2):
- Dmpk (dystrophia myotonica-protein kinase): involved in, ISS; ISO
- Col6a1 (collagen, type VI, alpha 1): acts upstream of or within, IMP PMID:19519726

Further genes annotated to more specific terms (12):
- Prnp (prion protein)
- Hsp90aa1 (heat shock protein 90, alpha (cytosolic), class A member 1)
- Nol3 (nucleolar protein 3 (apoptosis repressor with CARD domain))
- Map2k4 (mitogen-activated protein kinase kinase 4)
- Rps6ka2 (ribosomal protein S6 kinase A2)
- Sirt1 (sirtuin 1)
- Dynlt1b (dynein light chain Tctex-type 1B)
- Bnip3 (BCL2/adenovirus E1B interacting protein 3)
- Apaf1 (apoptotic peptidase activating factor 1)
- Gngt1 (guanine nucleotide binding protein (G protein), gamma transducing activity polypeptide 1)
- Gnb1 (guanine nucleotide binding protein (G protein), beta 1)
- Ctf1 (cardiotrophin 1)
